# positive regulation of glucose mediated signaling pathway

Organism: Sus scrofa
Source: Gene Ontology annotations
Aspect: biological process
Evidence codes: IEA electronic annotation

Any process that activates or increases the frequency, rate or extent of glucose mediated signaling pathway.

Genes annotated directly (3):
- PIH1D1 (PIH1 domain containing 1): involved in, IEA
- SMARCA4 (SWI/SNF related, matrix associated, actin dependent regulator of chromatin, subfamily a, member 4): involved in, IEA
- SMARCB1 (SWI/SNF related, matrix associated, actin dependent regulator of chromatin, subfamily b, member 1): involved in, IEA

Identifier: GO:1902661
Synonyms: positive regulation of glucose mediated signalling; up regulation of glucose mediated signaling pathway; up regulation of glucose mediated signalling; up-regulation of glucose mediated signaling pathway; up-regulation of glucose mediated signalling; upregulation of glucose mediated signaling pathway
Parent terms: is a positive regulation of signal transduction; is a regulation of glucose mediated signaling pathway
Regulates: positively regulates glucose mediated signaling pathway
